Organism: Homo sapiens
Source: Enrichr
Each entry lists genes read from a pathway figure of a published paper.

## PMC4645220 F13
Genes: LIMK1, ROCK2, MMP2, LIMK2, MMP9

## PMC4645376 F6
Genes: TLR2, MYD88, TRAF6, IRAK1, TIRAP, IRAK4

## PMC6363035 F3
Genes: SRC, CDH2, STAT3, RPS6, HES1, TM4SF1

## PMC4646468 F4
Genes: SRC, CASP9, BAD, MAPKAPK2, CDC42

## PMC4646490 F8
Genes: SRC, EGF, GAA, TYR, EGFR

## PMC4646664 F1
Genes: RPS6, C1GALT1, PTEN, TSC2, TSC1

## PMC8006404 F7
Genes: MYH7B, MEF2A, BMP4, PAX7, MYF5

## PMC3313983 F5
Genes: EGF, STAT1, STAT3, TGFA, EGFR, JAK1

## PMC3862456 F3
Genes: IRS1, RHEB, TSC2, TSC1, PDK1

## PMC4651103 F1
Genes: EGR2, FLT1, VDR, IRS1, KDR, TNF, TGFBR1, EGFR

## PMC5664070 F3
Genes: ZEB1, GSK3B, ZEB2, PLK1, CAV1, FOXM1

## PMC5134704 F1
Genes: SUZ12, EED, HIF1A, FOXM1, EZH2

## PMC4654485 F2
Genes: MTTP, VHL, AGO1, HIF1AN, HIF1A, VEGFA

## PMC6034647 F1
Genes: PRKCG, ATXN3, CACNA1A, TRPC3, ATXN1, PDYN, ITPR1

## PMC4655250 F2
Genes: ATF3, MC1R, MITF, PTEN, BRAF, MTOR, ATF4

## PMC6834162 F2
Genes: ATIC, FPGS, GGH, RFC1, MTHFR, TYMS, DHFR

## PMC4655822 F3
Genes: PDGFRB, CDH5, LRP1, CDH2, PECAM1, MMP9, MFSD2A

## PMC7289953 F1
Genes: CD86, CD4, CD80, MSC, TLR4

## PMC4657041 F9
Genes: SMAD3, RB1, SMAD4, EP300, DROSHA

## PMC4657327 F2
Genes: RMI1, RMI2, MRE11, ATM, RAD50, ATR

## PMC4658032 F8
Genes: TLR2, MYD88, TNF, CD14, MFHAS1

## PMC4658161 F7
Genes: SHARPIN, EYA1, EYA2, PTEN, RNF31

## PMC4658327 F1
Genes: MUC1, GALE, NPL, OGT, GNE, RENBP, EGFR, COCH

## PMC4658486 F4
Genes: C5, C6, TCN1, VCAM1, ICAM1, C2, C3

## PMC4659440 F3
Genes: GSK3B, BAD, HGF, BCL2, MET, MTOR, MDM2

## PMC3525723 F4
Genes: BAD, RBP4, BAX, PDK1, MTOR

## PMC6373401 F1
Genes: IL1R1, BDNF, IDE, IGF1, MTOR

## PMC4661210 F6
Genes: TRAF5, TRAF6, FOS, TNF, TRAF2

## PMC4661210 F7
Genes: ATF2, JUN, FOS, BCL2, BAX, BMF, ELK1, MCL1

## PMC4661376 F3
Genes: LIMK1, CDH2, ABI1, OPHN1, FMN2, PAK3, CDC42, EPS8

## PMC4661875 F2
Genes: DIABLO, FAS, TRADD, CFLAR, FADD

## PMC2966096 F7
Genes: PC, TH, APC, PCX, CAV1, RAC1

## PMC4662480 F6
Genes: MKKS, SRC, STAT3, TYK2, JAK2

## PMC4663159 F7
Genes: IL22, DUOX2, APC, REG3G, CCL20, IL22B, CXCL1

## PMC4189494 F6
Genes: MUC1, MYD88, IRF3, TLR5, TLR3

## PMC4666325 F2
Genes: LYN, CARD11, BCR, SYK, BCL10, BTK, MTOR, MALT1

## PMC3799205 F1
Genes: SOCS3, EGR1, STAT3, GRB2, MTOR, TYR, JAK2

## PMC4668214 F2
Genes: GSK3B, CDK6, CDK4, MYC, CDK2

## PMC4668540 F1
Genes: SHH, SMO, PTCH1, GLI2, GLI1, GLI3

## PMC8000576 F2
Genes: BRD4, MAX, APAF1, MYC, BCL2, BAX, MDM2


Collection: PFOCR Pathways 2023
